Transcription factor: da (daughterless)
Species: Drosophila melanogaster
Database: TFLink, small- and large-scale evidence

Targets (34):
- ac (achaete)
- ase (asense)
- ato (atonal)
- Boot (Bootlegger)
- Brd (Bearded)
- CG13921 (uncharacterized protein)
- CG13921-RC
- CG1888 (uncharacterized protein)
- CG8079 (uncharacterized protein)
- Chro (Chromator)
- dap (dacapo)
- E(spl)m2-BFM (Enhancer of split m2, Bearded family member)
- E(spl)m4-BFM (Enhancer of split m4, Bearded family member)
- E(spl)m6-BFM (Enhancer of split m6, Bearded family member)
- E(spl)m7-HLH (Enhancer of split m7, helix-loop-helix)
- E(spl)m8-HLH (Enhancer of split m8, helix-loop-helix)
- HmgZ (HMG protein Z)
- isoQC (iso Glutaminyl cyclase)
- MED30 (Mediator complex subunit 30)
- Mkk4 (MAP kinase kinase 4)
- moody (moody)
- mRpL23 (mitochondrial ribosomal protein L23)
- mRpL41 (mitochondrial ribosomal protein L41)
- neur (neuralized)
- ntc (nutcracker)
- Ocho (ocho)
- ph-p (polyhomeotic proximal)
- phyl (phyllopod)
- Rev1 (DNA polymerase Rev1)
- sc (scute)
- sca (scabrous)
- sens (senseless)
- SLIRP2 (SRA stem-loop interacting RNA binding protein 2)
- Ssl1 (Suppressor of stem-loop mutation)
